# PMC9380673-41467 2022 32229 MOESM14 ESM.xlsx-PINK1 ko-Apoptotic NSCs PINK1

Organism: Homo sapiens
Source: Enrichr library Rummagene kinases
Set type: gene sets mined from supplementary tables of open-access papers
Resource: https://rummagene.com/

Genes (100):
UBE2C, RPL7, RPL24, RPL30, RPL26, RPL23A, PPDPF, RPS9, RPL10A, RPS3, RPS17, RPS15, RPL7A, TMA7B, YBX1, PFN1, RPL28, RPL13A, NDUFS5, RPS15A, HINT1, RPS28, SNRPD2, RPS19, RPS27A,
MARCKSL1, RPS25, RPS27, FAU, RPL21, TMSB4X, ACTB, RPLP0, FTH1, LDHB, RPL11, RPS16, CKB, RPL38, RPL6, RPL18, RPLP1, RPL36, RPL35A, NACA, RPL31, RPL3, ATP5F1E, GAPDH, RPS12,
RPLP2, RPL18A, RPS13, RPS6, RPS23, RPS24, ATP5MC2, RPS5, SERF2, RACK1, RPL37, RPS14, RPS4X, TUBB, RPL27A, RPL5, RPL29, ATP5F1EP2, GSTP1, TMSB10, RPS8, RPL37A, RPS3A, ACTG1, RPL14,
RPS29, RPS18, RPL27, RPL9, RPL8, RPL32, RPL19, RPS2, RPL12, RPL15, RPL37AP8, RPL26L1, RPL34, TMA7, CFL1, RPL13, ATP5MF, RPLP0P6, UBA52, CALM2, RPS7, ATP5ME, RPS20, MYL6, FTL

Study: PMC9380673
